ANKRD2 (Homo sapiens): relations recorded in MSigDB transcription factor motif sets

ANKRD2 has its expression controlled by AR; CUX1; ESR1; MAZ; MYOD1; MYOG; PBX1; TCF3; TFAP2C.